nuclear DNA-directed RNA polymerase complex
Danio rerio, Gene Ontology annotations

A protein complex, located in the nucleus, that possesses DNA-directed RNA polymerase activity.

Identifier: GO:0055029
Parent terms: is a DNA-directed RNA polymerase complex; is a nuclear protein-containing complex; part of nucleoplasm
Child terms with annotated genes: alpha DNA polymerase:primase complex (3); RNA polymerase II, core complex (8); RNA polymerase II, holoenzyme (28)
Aspect: cellular component
Evidence codes: IEA electronic annotation

Genes annotated directly (1):
- polr2g (RNA polymerase II subunit G): part of, IEA

Further genes annotated to more specific terms (30):
- taf4l (TATA-box binding protein associated factor 4 like)
- polr2d (RNA polymerase II subunit D)
- polr2b (RNA polymerase II subunit B)
- gtf2h3 (general transcription factor IIH subunit 3)
- ercc3 (ERCC excision repair 3, TFIIH core complex helicase subunit)
- taf6l (TAF6-like RNA polymerase II, p300/CBP-associated factor (PCAF)-associated factor)
- skic8 (SKI8 subunit of superkiller complex)
- gtf2h5 (general transcription factor IIH subunit 5)
- polr2a (RNA polymerase II subunit A)
- ccnh (cyclin H)
- taf9 (TAF9 RNA polymerase II, TATA box binding protein (TBP)-associated factor)
- cdc73 (cell division cycle 73, Paf1/RNA polymerase II complex component, homolog (S. cerevisiae))
- pola1 (polymerase (DNA directed), alpha 1)
- twnk (twinkle mtDNA helicase)
- taf2 (TAF2 RNA polymerase II, TATA box binding protein (TBP)-associated factor)
- gtf2f2a (general transcription factor IIF subnit 2a)
- polr2m (RNA polymerase II subunit M)
- taf3 (TAF3 RNA polymerase II, TATA box binding protein (TBP)-associated facto)
- taf1 (TAF1 RNA polymerase II, TATA box binding protein (TBP)-associated factor)
- tbp (TATA box binding protein)
- gtf2e1 (general transcription factor IIE subunit 1)
- taf4 (TATA-box binding protein associated factor 4)
- pola2 (polymerase (DNA directed), alpha 2)
- polr2k (RNA polymerase II, I and III subunit K)
- polr2ea (RNA polymerase II, I and III subunit E, a)
- taf8 (TAF8 RNA polymerase II, TATA box binding protein (TBP)-associated factor)
- leo1 (LEO1 component of Paf1/RNA polymerase II complex)
- paf1 (PAF1 homolog, Paf1/RNA polymerase II complex component)
- polr2i (RNA polymerase II subunit I)
- taf4b (TAF4B RNA polymerase II, TATA box binding protein (TBP)-associated factor)
